Organism: Rattus norvegicus
Source: Gene Ontology annotations
Aspect: biological process
Evidence codes: IBA biological aspect of ancestor; IEA electronic annotation; ISO sequence orthology; ISS sequence or structural similarity

Genes annotated directly (19):
- Mnat1 (MNAT1 component of CDK activating kinase): involved in, IEA
- Tp53 (tumor protein p53): involved in, ISS; ISO
- Gtf2h4 (general transcription factor 2H subunit 4): involved in, IEA
- Ogg1 (8-oxoguanine DNA glycosylase): acts upstream of or within, ISO | involved in, IEA
- Xpc: acts upstream of or within, ISO | involved in, IEA; IBA; ISO
- Gtf2h2 (general transcription factor IIH subunit 2): involved in, IEA; IBA
- Ercc4: acts upstream of or within, ISO | involved in, ISO
- Rpa3 (replication protein A3): involved in, IBA; ISO
- LOC120103497 (general transcription factor IIH subunit 5-like): involved in, IEA
- Kat5 (lysine acetyltransferase 5): involved in, ISS; ISO
- Rpa2 (replication protein A2): involved in, ISS; IBA; ISO
- Gtf2h1 (general transcription factor IIH subunit 1): involved in, IEA; IBA
- Gtf2h3 (general transcription factor IIH subunit 3): involved in, IEA; IBA
- Dclre1a: acts upstream of or within, ISO
- Nthl1 (nth-like DNA glycosylase 1): involved in, IBA; IEA; ISO
- Gtf2h5 (general transcription factor IIH subunit 5): acts upstream of or within, ISO | involved in, IEA
- Cetn2 (centrin 2): involved in, IBA; ISO
- Rad51d (RAD51 paralog D): acts upstream of or within, ISO
- Fancc (FA complementation group C): acts upstream of or within, ISO | involved in, IBA

Genes annotated directly: acts upstream of or within, ISO | involved in, IEA; ISO (4):
Xpa, Ercc5, Ercc2, Ercc1

Genes annotated directly: involved in, IEA; ISO (5):
Rad23a, Rad23b, Poll, Ercc3, Slx4

Genes annotated directly: involved in, ISO (6):
Brca2, Commd1, Ddb2, Fan1, Rpa1, Sirt1

Genes annotated directly: involved in, IBA (4):
Bivm, Brip1, Hus1, Rpa3l1

Shown not to apply (1):
- Pola1 (DNA polymerase alpha 1, catalytic subunit): involved in, ISO

Further genes annotated to more specific terms (15):
Elof1, Ercc4l1, Ercc6, Ercc8, Hmgn1, Lig4, Pold1, Pold3, Pole, Polk, Rbx1, Usp7, Uvssa, Whr1, Xab2

GO term: nucleotide-excision repair
A DNA repair process in which a small region of the strand surrounding the damage is removed from the DNA helix as an oligonucleotide. The small gap left in the DNA helix is filled in by the sequential action of DNA polymerase and DNA ligase. Nucleotide excision repair recognizes a wide range of substrates, including damage caused by UV irradiation (pyrimidine dimers and 6-4 photoproducts) and chemicals (intrastrand cross-links and bulky adducts).
Identifier: GO:0006289
Synonyms: NER; pyrimidine-dimer repair, DNA damage excision
Parent terms: is a DNA repair
Child terms with annotated genes: pyrimidine dimer repair by nucleotide-excision repair (4); transcription-coupled nucleotide-excision repair (12); nucleotide-excision repair, preincision complex assembly (2); nucleotide-excision repair, DNA gap filling (5); nucleotide-excision repair involved in interstrand cross-link repair (2)
